Cuneate nucleus
Mus musculus (genes given as human orthologs), Harmonizome dataset Allen Brain Atlas Adult Mouse Brain Tissue Gene Expression Profiles

One of the dorsal column nuclei, the cuneate nucleus is a wedge-shaped nucleus in the closed part of the medulla oblongata. It contains cells that give rise to the cuneate tubercle, visible on the posterior aspect of the medulla. It lies laterally to the gracile nucleus and medial to the spinal trigeminal nucleus in the medulla. [WP,unvetted]. (Uber Anatomy Ontology, UBERON_0002045)

Set type: tissue
Association: gene-tissue associations by differential expression of gene across tissues
Measurement: gene expression by in situ hybridization

High expression (501):
ASB12, NRL, DLL4, UQCC6, TAS2R46, TRIM72, IGSF23, ZIC3, CHRNB1, PLEKHN1, LSP1, ZNF827, MGRN1, ING1, STAB2, MICAL2, ATG14, TCIRG1, APOA5, GLIPR2, PABPC4L, ACOT4, HOXA5, ITPR2, PLEKHM2,
SAT2, TAAR9, GPBP1L1, TAF15, PIGB, PRKAR1A, TGFBR3, ANGPTL6, ATG3, CBY2, OLR1, SLC22A17, MED30, KCNJ1, TMEM252, NYNRIN, ARL4C, SQSTM1, DMXL1, PAX7, FYTTD1, KLF1, FOXO4, CLN8, TYMS,
ADAM32, MVB12B, ARHGEF10, SLC25A40, CRISPLD2, MIER3, FOXD2, PSMF1, ABCA9, NUB1, DYTN, ASAH1, RNF215, MSGN1, MRPS6, XPNPEP2, CCDC43, BRCA1, SDR16C5, PGP, SPAG9, TSC1, LY6G6C, CACNA2D4, CIMIP2B,
ITPKB, CCR2, LRRC52, CDK10, LLGL1, RNF168, CAMTA1, SEC31B, FBXO7, BICDL1, TLR5, GPX5, COPS7A, HMMR, USP34, HPRT1, LRRC3C, NICN1, KLHDC2, SLC34A2, SH2D4A, POGLUT1, GALNT12, UBE2R2, CNDP2,
URGCP, SUMO3, TMCO5A, ARHGAP29, C16orf86, KIAA2013, PAIP1, NDRG2, ARRB2, INTS11, NUP98, RABGAP1, MYBPC3, ATP13A2, ACBD3, SUCNR1, HOXC5, THOC7, LRIT2, NMRAL1, RGS10, USP31, HOXB2, C1orf146, ATP6V0E2,
TBC1D4, SLCO1B3, LOC100129361, WDR70, LIN52, GPATCH11, SUPT16H, FAM163A, OR51E1, HELT, ANKRD60, ZSCAN5B, PPP2R3C, LEMD3, DNAJC9, DCUN1D5, DHX37, S1PR3, OTX2, TMEM106A, PKD1L3, PIKFYVE, LASP1, MYPOP, PIGQ,
PHF6, KCNJ11, KCNA7, KAT5, HIF1A, RUSF1, HOXA2, AIFM2, KMT2A, MIS18BP1, SLC6A16, ART5, HAGHL, TSPO, HMX1, SELENOI, GOT2, MISO1, JAK3, RMDN3, IPMK, HOXB5, TRPV6, TMEM202, PRKAR2A,
IRAK4, CAPN7, FDX1, CA5A, TTC9, GHR, MFAP5, SLC39A6, TAS2R38, WIF1, BHMT2, C2CD4A, PHOX2A, SH2D1B, ARHGEF10L, SLC35G2, CCDC174, CALU, NUS1, IL4R, IPO8, SFMBT1, MPHOSPH8, GFUS, HELB,
DNTTIP2, GGN, PGAP3, SIPA1L2, POLR2F, XIAP, ZNF326, CSDE1, EBF3, IFT22, UHMK1, POU3F2, TPD52L2, RNF4, BICD1, SNRPA1, ESF1, OLIG3, TTC27, GHRH, SALL4, SLC8A3, KCNA10, TYW3, PROX2,
OR51S1, IFT140, VCP, DNMT3B, KLB, PIK3CB, SMARCA2, MAVS, C6orf118, PTRHD1, SMARCAL1, VGF, CST7, DCHS1, PLEKHS1, URB2, MAP2K7, TYW2, TNNT2, TMEM247, TBC1D5, STX12, MRE11, ACBD4, VRTN,
MRPL22, FOXI2, DYNLT2B, CLEC1A, FARSB, XRN1, SPAG4, USP33, OAS3, WNT16, DHDDS, ANKRD39, VPS35L, CFAP36, DEPDC5, PIH1D1, CCDC42, NXT2, FRY, CORO6, PAPSS1, SPDYA, ITGAX, ADAD2, RASGRF1,
R3HDML, MFSD2B, MRPS7, EMG1, MED19, LHFPL3, DNAJB14, IL12RB1, RIC3, NOD1, SST, GAN, TLR8, PGPEP1L, ODF1, F11, P2RX2, LRRC71, GEMIN5, BATF2, NXF1, GPR75, PAX4, OSBPL1A, CST3,
STIP1, KDM5D, GPR180, MRPL10, UPF3A, SVOPL, HOXC4, UBA2, KPNB1, USPL1, SRXN1, CYP4A22, TAFA5, RAB5B, LAMA1, SLC6A13, APC, DESI2, PAIP2, CDKN2A, TMEM61, KRT12, GORASP2, BTNL9, ATAD5,
MKRN3, GPER1, EHD4, DEFB116, GABRR2, TMEM80, CFDP1, TTC4, SH2D1A, PIP5KL1, LEPROT, MVD, ZNF704, CAPRIN2, CAPN5, YLPM1, RBPJL, MAP4K4, RACK1, CENPC, PSMD11, BRSK1, ACAD9, FANCA, PIGX,
ANKRD61, UQCRFS1, TTC34, ARHGEF37, USP5, EIF5B, CEP164, HDHD2, PRG3, EXOC6B, KRT32, SMAD6, PIGG, RAB32, TMEM225, PAX1, ST8SIA4, KCNJ13, CYGB, SCFD1, FAR1, C12orf56, FAM217A, EIF3D, AGAP1,
MDP1, TIMP4, GADD45GIP1, OAT, NRSN1, SLC25A39, KBTBD3, BIVM, PSMB6, DMGDH, FZR1, XPO5, TYSND1, RWDD1, AGR2, LOC101928220, LIG1, CDCP1, CRPPA, DAO, UBN2, TBX3, SCRN2, CNOT2, METTL3,
SEC16B, ARHGEF40, FGFR4, PKP1, TUFM, ZBTB7C, SLC4A8, TIGD4, SLC1A6, SCG5, VCL, DCUN1D3, CHM, APOOL, WFDC8, MBD3L1, NDUFA9, PAK4, DCUN1D4, EME1, MTERF3, NSG2, EP300, ORC2, TUBB1,
SYNGR4, BHLHE23, ALS2CL, DCP2, ARFGEF3, SLC13A2, CDH7, SLC35A5, DEXI, POLDIP3, SYMPK, B9D1, IGFBP3, LRRC58, PLIN2, RRM2B, ELMOD2, FKBP2, TTC33, WFIKKN1, CDH1, IHH, NSL1, RAB28, DDX56,
DDX49, OR4K1, PPP1CB, ACSL3, GHSR, IRAK1BP1, CREB3L2, TRMT2B, FSAF1, CHRNA1, TMEM39A, KMT5A, EIF3F, PRR18, ENO3, INSR, FASTKD2, CDC42BPB, FAM107B, PATJ, ZNHIT1, CISD3, A2M, H3C8, PIGK,
JAG2, PRPS1L1, RIC8A, PLEKHO1, RANBP10, SMAD1, BABAM1, ODR4, VWF, CCT6A, RDH14, RAB4A, CDC42EP4, APLN, ASB2, TNFSF14, ADSS2, AIG1, TMEM69, REEP1, ADAMTSL4, YWHAZ, GDF10, OCEL1, ADAM7,
LIPF

Low expression (481):
FERMT1, SNX11, UBE2H, CENPM, REEP3, ABHD17C, RAB27A, ABHD16A, SPP2, SSR3, NCK2, CCN4, CNOT10, EEF1G, RSU1, TMBIM6, WDR5, LLGL2, MTMR10, EXOSC7, KANSL1, FANCE, ZFP42, RPS15, TARS1,
WFIKKN2, CCNG1, SLC15A2, CINP, EMC3, UTP4, METTL8, RMND1, RAB24, ECT2, PLSCR1, CMSS1, QPCT, VMA22, UGT1A3, CAAP1, FIS1, COX7A2, BCL2L2, TM9SF1, LZIC, PLOD2, SNRNP70, CCDC77, DYNC1LI1,
KMT5C, RPAP2, PRR12, GNPAT, SMPD4, MRPL30, UHRF1, TENM4, ATP1B1, ZNF644, MED27, CUL2, PECR, TEX13A, MRPL36, FMO2, EFCAB5, SHMT1, RNASEK, COG2, COL22A1, ZSWIM1, IGF2BP1, EBP, ROPN1L,
YME1L1, RNPEPL1, PHF14, LPAR4, F13B, COMT, FOXH1, NME7, VPS52, CHCHD5, AUP1, CNOT6L, SFSWAP, TXNDC11, PADI6, PAN3, HOOK2, SNRNP25, TSPAN10, ANXA13, ZNF648, SUCO, TUBG2, PHF23, GAST,
MISP, RIOK2, PAPOLG, CCNB1, TLCD4, RFC3, GTF2F2, ESM1, TRIB2, UCP2, MYPN, TSPYL1, KCNK10, SRPX2, FBXO45, FMO1, ANGEL2, EPM2AIP1, AMACR, POC1A, CA4, SEC63, GIN1, CRY2, TRAFD1,
MTIF2, RARS2, YIPF4, EIF3M, TBC1D13, HRAS, ALDH18A1, HEATR1, UBE2A, FBXW4, SAV1, ATG13, GPS1, HYAL1, AKAP10, SLC9A9, CSNK2A1, SLC16A9, EXOSC10, ZBTB22, HSD3B2, RNF141, NONO, MLF2, ENOX1,
NXT1, CDC42EP2, IL1R2, RBM6, TMEM39B, IFT38, MND1, DNMT3L, KATNAL1, POGLUT2, PUM1, CYP3A5, SDS, BCAT2, AGPAT5, MMADHC, RNPC3, ZMAT5, TIPIN, PLSCR3, SMC5, MCPH1, DPAGT1, SSX2IP, MTERF1,
DCDC2, RNF180, HSD17B4, GRAP2, PSMD3, LYRM2, F2RL1, VPS37C, DMBT1, MRPS16, CRTC2, RIPK2, TMEM161B, TDRD3, HINT3, ALG3, VTI1B, TGM4, SDHC, APBB1IP, RAD54L, MPG, NLRP5, ZNF346, SECISBP2L,
KAT2A, LRRC18, DLG3, TOMM6, YJU2, PRKRIP1, CBR3, N4BP2L2, NUDC, DHX30, SENP3, RHOBTB2, EIF3B, ATAD1, METAP1D, PAH, MELTF, C19orf47, IL36B, ARID1B, LZTR1, SERPINA1, ARHGAP24, MRPS17, WAC,
CDC42EP1, RNF2, KRAS, RNF121, NUDT1, NABP2, NXNL1, STIM1, CBX2, SENP6, ALDH6A1, TLR6, PICALM, NEDD8, LMBR1, UQCRC2, MIOX, GTF3C5, MRPS31, DNAAF5, APIP, TRPS1, RPE, USP21, ACP2,
SELENOK, HINFP, ZFAND6, TACC3, LSM14A, NCKAP1L, NDUFB9, PRR9, MYH4, CORO1A, TRAM1L1, NCSTN, MRPL27, TMCC3, C11orf24, DNAJB11, SLC38A10, MED7, NOP16, TSSK2, FANCI, RSBN1, ACCS, SYPL2, GRHL1,
DCXR, SDHA, REXO2, DNAJC4, MOGAT2, MIMS2, LRRC40, PIGN, NAGPA, MAST3, TTC8, EGR4, MICAL2, AP5M1, GAMT, CERS2, SKA2, ISCA1, TCL1A, ELOVL3, PAFAH1B2, MED29, BROX, ZFYVE1, ARF6,
USP24, YIPF5, SPCS1, IFIT1B, ARCN1, NSUN4, EIF4ENIF1, ARMC7, MGAT1, ARSK, BTN1A1, PSMD10, RABL2A, RNF8, SRSF6, UBL4B, FUBP1, ALAS1, CNOT1, NIPAL2, ASPDH, CHAC2, SYTL4, DERL1, APBA3,
SAR1A, ORC5, SMTNL1, MYG1, NAA60, ZNF410, RFC4, PGM2, XXYLT1, ZMYND11, C17orf58, XPO1, MEPCE, SHTN1, PUM3, B3GALNT1, NUP88, PNRC1, SPIB, LECT2, DOLPP1, CRIPTO, THOC3, HOOK1, DCAF12,
STAT6, UBE4A, ACO1, CD86, SAA1, NANS, BACE2, EIF2S1, CLCA1, ARHGEF2, TAPBPL, RGMB, MOV10, VMAC, PRPF19, KMT5B, ITM2B, RRP7A, FAM20B, TBC1D10B, TRIR, RNPS1, NLRX1, ATP11B, SBNO2,
CLBA1, SEC13, TSLIG3C, JARID2, SUGP2, HOMER2, GLE1, TAF6L, SLFN5, C1orf54, WBP4, DHRS11, PRKCZ, ACTG1, EXOC4, TBC1D22A, MDFI, FAM241B, MIOS, CXCL17, ANPEP, RPS21, ANAPC4, CPT1C, MPHOSPH6,
CHRNB2, FKBP3, MATN4, SASS6, ATP6V1B1, SSH3, ARR3, UQCRC1, FOXB1, HBS1L, BCL2L11, EIF3C, TP53RK, NPEPPS, TRPT1, RPS6KB1, LTV1, PANK1, FAHD1, RSPH4A, BCL2L10, SCP2, RAB43, GMEB1, KIFAP3,
PKM, HACL2, COMMD3, CHSY1, OSR2, BTBD3, ATG10, SCLY, ERP44, SNX24, SERPINB4, DAB1, C6orf62, NSF, TAFA3, HEATR6, BSPRY, TBCK, GP1BA, SNRNP35, KDM3A, C10orf53, APPBP2, STARD7, CNOT4,
PHLDA1, FAM180A, NECTIN2, CAPG, NUDT2, NEIL3, METAP2, YIPF6, BCO1, LEFTY1, CTDSPL2, CILK1, SGCE, NEXN, RCE1, MYH3, COMMD5, EGFL7, CD5, MYLIP, AGBL4, UBL7, PGLYRP1, PLEKHG5, NDUFAF3,
CLPS, CUL7, CD40, GAS2L3, EPN2, ARHGAP25
